Gene list: KP-N-YS
Species: Homo sapiens
Database: Enrichr library DepMap WG CRISPR Screens Sanger CellLines 2019
Set type: genes whose CRISPR knockout reduces the fitness of a cancer cell line
Resource: https://depmap.org/

Genes (469):
AASDHPPT, ACIN1, ACTR1A, ACTR8, ACVR2B, ACVRL1, ADAT3, AFF4, AHCY, AIFM1, AIRIM, AK4, ALG10B, ALG13, AMD1, AMY1B, ANLN, AP1S2, APC, ARID4B, ARPC3, ASCL1, ASH2L, ATAD5, ATF6,
ATP13A1, ATP5F1B, ATP5MGL, ATP5PD, ATP5PF, ATP5PO, ATXN7L3, BAK1, BARD1, BCL2, BDP1, BORA, BRD7, CAB39, CCDC107, CCNL1, CD3D, CDAN1, CDIN1, CDK12, CDK2, CDK6, CENPT, CEP192, CEP290,
CFAP20, CHD1, CHD4, CIT, CITED2, CNOT1, COA7, COG1, COG3, COX20, COX5A, CRIPTO, CROCC, CSTF1, CTAG1B, CTPS1, CTU1, CWF19L2, CYCS, DDI2, DDX11, DDX51, DEFB103B, DHX35, DIS3,
DLST, DMAC1, DMRTC1, DNAAF5, DNAJA1, DNAJC19, DNAJC9, DNLZ, DNM1L, DNMT1, DOLK, DPY30, DRD5, E4F1, EEF2KMT, EFNA3, EIF3K, EIF3L, EIF4G2, ELOF1, ELP2, ELP5, EMC3, EMC4, EMC7,
EP300, EP400, ESCO2, EXOC1, EXOC2, EXOC5, EXOC8, EXTL3, FAM133B, FAM168A, FAM25A, FAM86C1P, FAM91A1, FAR2, FARS2, FDFT1, FDPS, FDXR, FECH, FNBP4, FNTB, FPGS, FUBP1, GABARAP, GABPB1,
GAPDH, GEMIN2, GET1, GET3, GET4, GFER, GFPT1, GLRX5, GNB1L, GOT2, GPHRA, GPX4, GTF2H2, GTF2H3, GTF3C3, GTF3C4, GTF3C5, H2AC12, H2AZ1, H4C1, HAND2, HAPSTR1, HEATR3, HEXIM1, HGS,
HIKESHI, HIRA, HMGB3, HSCB, HSD17B12, HSP90AB1, HSP90B1, HSPD1, HUS1, HUWE1, IDI1, IGLON5, IMPDH2, INO80B, INTS10, INTS12, IPO7, IREB2, ISCA1, ISCA2, ISL1, IST1, ISY1-RAB43, KAT5, KCNJ9,
KCNS3, KDM1A, KEAP1, KGD4, KIF14, KLRC4, KMT2B, KMT5B, KNTC1, KRT86, KRTAP12-4, KRTAP9-6, LAGE3, LAMB4, LANCL3, LCMT1, LDB1, LGALS9, LIN28B, LSM10, LSM14A, MAD2L1BP, MAFG, MAGEA2, MAGED4,
MAPRE1, MARCHF5, MARS2, MAU2, MBTD1, MBTPS1, MBTPS2, MCL1, MCMBP, MCTS1, MED12, METTL17, MIS18A, MIS18BP1, MIX23, MMS19, MOB4, MOCS3, MREG, MRGBP, MRPL17, MRPL41, MRPL45, MRPL46, MRPL50,
MRPL55, MRPL57, MRPL9, MRPS11, MRPS16, MRPS18A, MRPS24, MRPS27, MRPS28, MRPS34, MRPS35, MTHFD1, MTPAP, MUC20, MVD, MYCN, NAA25, NAA30, NAA35, NAA38, NAE1, NDC1, NDOR1, NDUFA11, NDUFA13,
NDUFA6, NDUFA8, NDUFAB1, NDUFAF4, NDUFAF8, NDUFB7, NDUFB8, NDUFS1, NDUFS2, NDUFS5, NDUFS7, NDUFS8, NDUFV1, NELFA, NELFE, NFU1, NFYA, NGLY1, NHLRC2, NIPBL, NOC4L, NOP2, NOP53, NOP9, NOTCH2NLA,
NUMA1, NUTM2F, OGDH, OIP5, OLA1, ORC5, OSBP, OSTC, PA2G4, PARL, PAXBP1, PBX1, PCGF1, PDCD6IP, PDSS1, PGP, PHOX2A, PHOX2B, PIGC, PIGY, PIK3C3, PIM1, PLEKHG2, PNISR, PNKP,
POLR1D, POLR2M, POT1, POTED, POTEE, POTEF, POTEG, PPCS, PPIE, PPIL1, PPP1R14B, PPP1R15B, PPP2CA, PPP2R3C, PPP4R2, PRB1, PRB4, PRDM10, PRPF39, PSG5, PSTK, PTMA, PTMS, QRSL1, RAB14,
RAD51D, RANBP3, RBSN, RFPL4A, RFPL4AL1, RGPD2, RIC1, RNF168, RPL26L1, RPN1, RPN2, RPS19BP1, RSPH10B2, RSPH9, RTCB, RTN4IP1, RTTN, SAR1A, SART1, SCGB1C1, SDHD, SEC63, SEPHS2, SEPSECS, SETD2,
SFSWAP, SGF29, SINHCAF, SKP2, SLC20A1, SLC25A38, SLC33A1, SLC38A2, SLC3A2, SMAD4, SMAD7, SMG7, SMG8, SMS, SNAPIN, SNRPC, SOD2, SOX11, SPRR1B, SRD5A3, SRP14, SRPRB, SRSF6, SSBP3, STAG2,
STIL, STT3A, SUGT1, SUPT4H1, SUZ12, TADA2B, TADA3, TAF13, TAF2, TAF8, TBCC, TBL1XR1, TCERG1, TCF4, TDP2, TELO2, TFAM, TFB2M, THG1L, TIMM22, TIMM29, TIMMDC1, TKT, TLK2, TMEM242,
TOR1AIP2, TPI1, TPRKB, TRA2B, TRAM1L1, TRIM49, TRMT10A, TRMT10C, TRMT6, TRMT61A, TRPM7, TSC22D2, TSEN2, TTC32, TTF2, TUBB2B, TUFM, TXNRD1, TYMS, UBA3, UBA6, UBAP2L, UBE2Q1, UBQLN4, UBR5,
ULBP2, UNC50, UPK3BL1, UQCR10, UQCRC1, UQCRC2, UQCRH, UQCRQ, USP17L10, USP36, USP7, USP8, USP9X, VCF2, VCX, VCX2, VDAC2, VHL, VPS13D, VPS37A, VRK1, WAPL, WBP1, WDR35, WDR48,
WDR55, WDR7, XPOT, XRCC2, XRCC3, XRN1, YARS2, YPEL5, YY1, ZC3H13, ZFP36, ZMIZ1, ZNF217, ZNF236, ZNF320, ZNF559, ZNF574, ZNF705D, ZNHIT1
